Disease: non-syndromic X-linked intellectual disability 9
Species: Rattus norvegicus
Database: Alliance of Genome Resources disease annotations
Description: A non-syndromic X-linked intellectual disability characterized by nonprogressive intellectual disability that has material basis in hemizygous mutation in the FTSJ1 gene on chromosome Xp11.23.
Identifier: DOID:0112034
Synonyms: FTSJ1-RELATED CONDITION; FTSJ1-RELATED DISORDERS; INTELLECTUAL DISABILITY, X-LINKED 9; MRX44; MRX9; XLID9
Parent terms: is a non-syndromic X-linked intellectual disability; is a X-linked recessive disease
Evidence codes: IEA electronic annotation

Associated genes (1):
- Ftsj1 (FtsJ RNA 2'-O-methyltransferase 1): implicated via orthology, IEA based on FTSJ1 (Hsa), Ftsj1 (Mmu), Trm7-32 (Dme), Trm7-34 (Dme)
